Set: ear2
Species: Homo sapiens
Database: Harmonizome dataset GeneRIF Biological Term Annotations
Set type: biological term
Association: gene-biological term associations from literature-supported statements describing functions of genes
Measurement: association by literature curation

Genes (7):
- NR2F6 (nuclear receptor subfamily 2 group F member 6)
- SP1 (Sp1 transcription factor)
- NSD1 (nuclear receptor binding SET domain protein 1)
- NR2E1 (nuclear receptor subfamily 2 group E member 1)
- RASD1 (ras related dexamethasone induced 1)
- NR2F2 (nuclear receptor subfamily 2 group F member 2)
- NR2F1 (nuclear receptor subfamily 2 group F member 1)
